# Pigmented lesions

Organism: Homo sapiens
Source: Enrichr library DisGeNET
Set type: genes associated with a disease
Resource: https://www.disgenet.org

Genes (13):
- KITLG (KIT ligand)
- CDKN2A (cyclin dependent kinase inhibitor 2A)
- PAX3 (paired box 3)
- CMM (cutaneous malignant melanoma/dysplastic nevus)
- TGFA (transforming growth factor alpha)
- EGF (epidermal growth factor)
- KIT (KIT proto-oncogene, receptor tyrosine kinase)
- HIF1A (hypoxia inducible factor 1 subunit alpha)
- SLC2A1 (solute carrier family 2 member 1)
- BIRC5 (baculoviral IAP repeat containing 5)
- BRAF (B-Raf proto-oncogene, serine/threonine kinase)
- PDK1 (pyruvate dehydrogenase kinase 1)
- MMP14 (matrix metallopeptidase 14)
